# p53 pathway feedback loops 2

Organism: Homo sapiens
Source: Harmonizome dataset PANTHER Pathways
Set type: pathway
Association: protein-pathway associations from curated pathways
Measurement: association by literature curation

Genes (42):
PIK3CG SIAH1 MAPK14 AKT2 CTNNB1 KRAS NRAS MYC CCNA1 PIK3C2A RBL1 PIK3R3 PIK3C2B PIK3R5 PIK3C3 PDPK1 PIK3R2 AKT3 CCNE1 CDK2 MAPK13 PIK3CD RB1 TP63 MAPK12
ATR PIK3CA AKT1 TP73 PIK3C2G PTEN CCNG1 PIK3CB ATM PPP2CB PIK3R1 HRAS TP53 CDKN1A CCNA2 MAPK11 PPP2CA

Link: http://www.pantherdb.org/pathway/pathDetail.do?clsAccession=P04398
